Disease: Pontocerebellar hypoplasia type 7
Species: Homo sapiens
Database: Orphanet rare diseases and associated genes
Description: Pontocerebellar hypoplasia type 7 (PCH7) is a novel very rare form of pontocerebellar hypoplasia with unknown etiology and poor prognosis reported in four patients and is characterized clinically during the neonatal period by hypotonia, no palpable gonads, micropenis and from infancy by progressive microcephaly, apneic episodes, poor feeding, seizures and regression of penis. MRI demonstrates a pontocerebellar hypoplasia. PCH7 is expressed as PCH with 46,XY disorder of sex development in individuals with XY karyotype, and may be expressed as PCH only in individuals with XX karyotype.
Identifier: ORPHA:284339
Parent terms: is a Pontocerebellar hypoplasia; is a Multiple congenital anomalies/dysmorphic syndrome-intellectual disability; is a Genetic multiple congenital anomalies/dysmorphic syndrome-intellectual disability

Associated genes (1):
- TOE1 (target of EGR1, exonuclease): disease-causing germline mutation(s) (loss of function), PMID:28092684
